ZIK1 (zinc finger protein interacting with K protein 1)
Homo sapiens, ChEA3 tissue library, liver

Content: genes co-expressed with the factor in samples of this tissue

Co-expressed genes (300):
ZNF518B, TDG, B4GALT6, FAR1, ZNF730, SPART, ZNF614, ZNF616, MEX3C, ZSCAN12, MSS51, ZNF416, ZNF711, ZNF607, ZNF813, ZNF530, ZNF256, UBE2Q2, APBB1, ZNF286A, MANBA, MTF2, SMARCA5, IGF2BP1, TRIM6,
LUZP6, RRAGB, COL4A5, KIDINS220, ADD1, ZRANB3, SLC39A10, HSF2, LHFPL2, SLC25A36, ZNF211, KDM5B, EPHA4, TSPYL3, CTD-2331H12.5, SF3B1, SMARCAD1, ZNF671, IGF2BP2, SUCO, CCNJ, ZNF418, PAPSS1, ZNF204P, ZNF549,
ZNF14, SIKE1, NAP1L4P1, SCAF8, ACTR8, ZNF134, STK26, POLR2B, DCP2, OSBPL8, ZNF821, SLC9A6, ZNF391, ZNF543, CTD-2110K23.1, DPY19L3, SNX32, CAND1, DDX20, EDA2R, CCDC160, SP3, MAGED1, NSMAF, KPNA3,
HFM1, NRAS, C1orf52, ZNF419, ENTPD4, PRPF39, ZNF737, COL4A6, SKA1, ZNF625, HYCC1, ZNF551, BEX4, LIN28B, MED23, ZKSCAN8P2, ATP5MGL, RP1-152L7.8, NEDD1, RCBTB1, KAT14, UBLCP1, RP11-157L3.11, RP11-707O23.5, RPLP1P11,
USP46, RP11-68I18.2, ZNF547, ZNF682, SAMTOR, DDX52, ZDHHC7, FAM199X, NT5C2, PPP1R21, G3BP2, DDB1, ZSCAN4, MATR3, ATP2B1, PRPF40A, ZNF28, PTPN13, HDAC2, ZNF468, CA5BP1, MOSPD1, MAGED2, NLRP9, ZNF304,
ACTR1A, OVOL2, RANBP17, TTF1, BSND, THOC2, PHB1P5, MACIR, SKP2, RP11-97O12.3, HOOK3, FLRT3, FTH1P27, ZFP28, ADAM17, TAS2R4, ZNF229, ADD3, RP11-346I3.2, ZSCAN29, H2AZP5, ZBTB34, PNMA8A, ZBED4, ZNF146,
VN1R51P, DPRX, AFP, RAB3GAP1, ZNF606, ZNF714, CACNA1F, PGBD1, ZKSCAN5, ZNF431, MFGE8, GLG1, RP11-3B7.7, MAGED4B, MYO9A, CPAP, CASK, FOCAD, CCDC136, GJA1, GPBP1, GOT2P5, IGF2BP3, STK39, ANAPC4,
SENP6, RP11-618M23.1, LAMC1, TCEAL8, C4orf46, ATP8B2, AC006539.6, ZNF222, DOCK3, PPP2R3A, CAB39, FAAP24, LRRC41, RPF2P1, CLCN3, SEC31A, APOBEC2, USP25, RP11-440D17.2, ARHGAP19, CASP3, ZNF827, TLN1, CTBP2, ZNF772,
HNRNPA1P27, CAB39L, IGSF3, RP1-267D11.1, NAA40, TCAF1, RP11-96F8.1, CNOT11, SOS1, RP11-442P12.2, RBPJ, STK24, ZNF761, ZGRF1, KRT126P, IQCB1, USP11, XKR6, ELOVL4, FUT8, JARID2, FZD7, AMD1, DCLRE1B, RANBP2,
ZNF223, EXOSC6, AKAP10, GPC3, BTRC, LYARP1, TMSB15B, ADAM10, PLEKHA8, DNAJC8P1, POLI, USP51, ZNF660, SPECC1, SLC7A6OS, ZSCAN25, SAP18P3, TRPC1, TTC3, GLS, DHX15, ASCC3, ZNF71, LAMA1, CREB3L2,
INTS6L, BBX, ZNF677, OTUD3, RNF6, HIC2, MAP3K7, MYH10, RP11-810D13.1, XXBAC-BPG111L9.8, ANKRD13A, ZNF135, ZBTB40, TNIK, FABP7P1, ZNF17, KHNYN, COPB1, CSRNP2, MARCHF7, MORF4L1, XRCC5, PIKFYVE, FKBP10, RASA1,
HSPA8P14, AC078899.3, PGF, FAF2, TMEM164, SGTB, DRC5, GBF1, LLGL1, ANKRD27, TPRKBP2, MAPK1, AGTPBP1, RP5-892G5.2, HNRNPC, SLC7A6, TCP1, ESRP1, SRSF12, YTHDC1, FLRT2, MRPL57P3, TUT4, ZNF792, STXBP5
